microRNA set: lung epithelial cell differentiation
Species: Homo sapiens
Database: miEAA, miRPathDB GO Biological process mature

microRNAs (5):
hsa-miR-138-5p, hsa-miR-140-5p, hsa-miR-199a-5p, hsa-miR-200a-3p, hsa-miR-203a-3p
